microRNA set: Tmem145
Species: Mus musculus
Database: miEAA, NPInter mature

microRNAs (6):
mmu-miR-1898 mmu-miR-214-3p mmu-miR-540-3p mmu-miR-700-3p mmu-miR-761 mmu-miR-873a-5p
